Meinecke syndrome
Homo sapiens, Enrichr library Rare Diseases GeneRIF ARCHS4 Predictions

Set type: genes associated with a disease
Resource: https://www.ncbi.nlm.nih.gov/gene/about-generif

Genes (200):
ABCC1, ABL1, ACIN1, ACTN4, AFF4, AKT1, AKT1S1, ANAPC2, ANKRD52, AP3D1, ARHGAP35, ARHGEF11, ARHGEF2, ASXL1, ATN1, ATP2A2, ATXN1L, ATXN2L, ATXN7L3, B4GALT5, BAG6, BAZ2A, BCAR1, BCL9L, BLTP2,
CABIN1, CAPNS1, CARM1, CCAR2, CDC42BPB, CENPB, CHD3, CHERP, CHMP4B, CIC, CLPTM1, CLUH, CMTR1, CNOT1, CNOT12, CNOT3, CPSF7, DAG1, DHX38, DIDO1, DLST, DNAJC5, DNM2, DOT1L, DVL1,
DVL3, DYNC1H1, EEF2, EIF4G1, EP300, EP400, ERF, FAM120A, FAM168B, FBRS, FBXL19, FLII, FLNA, GAK, GANAB, GATAD2A, GBF1, GCN1, GNB1, GPR107, GRINA, GTF3C1, HCFC1, HDLBP, HIRA,
HNRNPL, HNRNPUL1, HNRNPUL2-BSCL2, HTT, HUWE1, IGF2R, ILF3, INCENP, INF2, INPPL1, INTS1, ISY1-RAB43, KDM2A, KDM3B, KDM5C, KHNYN, KHSRP, KIF1C, KMT2B, KMT2D, LARP1, LENG8, LMNB2, MAFG, MAP4,
MAPKAPK2, MARK2, MCM3AP, MINK1, MOGS, MPRIP, MTCL2, MYH9, MYO1C, MYO9B, NACC1, NCOR2, NDST1, NELFB, NEURL4, NFE2L1, NOMO1, NOP9, NUMA1, PBX2, PCNX3, PHRF1, PIEZO1, PKD1P1, PLCG1,
PLEKHM2, PLXNB2, POLR2A, POM121, PPP6R1, PRKACA, PRKCSH, PRPF8, PRR12, PRRC2A, PRRC2B, PTBP1, PTPA, PTPN23, RAB35, RAD23B, RAI1, RAPGEF1, REXO1, RP11-958N24.1, RPTOR, SART1, SBF1, SBNO2, SCAF1,
SCRIB, SEC16A, SEC61A1, SELENON, SEPTIN9, SETD1A, SF1, SIN3B, SKI, SLC4A2, SLC7A1, SMG5, SNRNP200, SNRNP70, SRCAP, SREBF2, SRRM2, STRN4, SUPT6H, SYMPK, SZRD1, TAF15, TAOK2, TBC1D9B, TCF20,
TFE3, TLN1, TMEM184B, TMEM259, TMEM63B, TNRC18, TRAPPC10, TRIM28, TRIO, TRIP10, TRIP12, TRRAP, U2AF2, UBA1, UBR4, UPF1, USP19, WNK1, XAB2, ZC3H7B, ZDHHC5, ZMIZ2, ZNF592, ZNF865, ZSWIM8
